Relations of Homo sapiens PKHD1 in curated interaction databases, through Pathway Commons

PKHD1 interacts with ACE2 (BioGRID) [PMID 888800000366]; ACTR2 (BioGRID) [PMID 34079125]; ADGRL2 (BioGRID) [PMID 34079125]; AFDN (BioGRID) [PMID 34079125]; AKR7L (BioGRID) [PMID 33961781]; AMOT (BioGRID) [PMID 16678097, 34079125]; AMOTL1 (BioGRID) [PMID 34079125]; AMOTL2 (BioGRID) [PMID 24255178]; ANKRD26 (BioGRID) [PMID 34079125]; ANP32E (BioGRID) [PMID 18685789]; AP3M1 (BioGRID) [PMID 34079125]; APC (BioGRID) [PMID 34079125]; ARF1 (BioGRID) [PMID 35844135]; ARF5 (BioGRID) [PMID 35844135]; ARF6 (BioGRID) [PMID 34079125, 35844135]; ARHGAP17 (BioGRID) [PMID 16678097]; ARHGAP21 (BioGRID) [PMID 34079125]; ARHGAP29 (BioGRID) [PMID 34079125]; ARHGAP32 (BioGRID) [PMID 34079125]; ARHGAP39 (BioGRID) [PMID 34079125]; ARHGEF18 (BioGRID) [PMID 34079125]; ARL13B (BioGRID) [PMID 35844135]; ATP1A1 (BioGRID) [PMID 34079125]; ATP2A2 (BioGRID) [PMID 34079125]; ATP2B1 (BioGRID) [PMID 34079125].
PKHD1 interacts with BRAF (BioGRID) [PMID 34079125]; BRPF3 (BioGRID) [PMID 31753913]; C11orf52 (BioGRID) [PMID 34079125]; CAMLG (IntAct/HPRD) [PMID 16243292]; CAV1 (BioGRID) [PMID 34079125]; CC2D1A (BioGRID) [PMID 34079125]; CCDC85A (BioGRID) [PMID 33961781]; CCDC85C (BioGRID) [PMID 34079125]; CCDC88A (BioGRID) [PMID 14676191, 34079125]; CCDC88C (BioGRID) [PMID 34079125]; CCNF (BioGRID) [PMID 36114006]; CCSER2 (BioGRID) [PMID 34079125]; CDC42 (BioGRID/HPRD) [PMID 10934474, 31871319]; CDC42BPA (BioGRID) [PMID 34079125]; CDH1 (BioGRID) [PMID 25468996]; CDH2 (BioGRID) [PMID 34079125]; CEP19 (BioGRID) [PMID 26638075]; CEP89 (BioGRID) [PMID 34079125]; CIT (BioGRID) [PMID 31586073]; CPNE8 (BioGRID) [PMID 34079125]; CTNNA1 (BioGRID) [PMID 34079125, 37381005]; CTNNB1 (BioGRID) [PMID 25241761, 27684187, 34079125]; CTNND1 (BioGRID) [PMID 34079125]; CXADR (BioGRID) [PMID 34079125]; CYLD (BioGRID) [PMID 34079125].
PKHD1 interacts with DCAF7 (BioGRID) [PMID 14676191, 27173435]; DEPDC1B (BioGRID) [PMID 34079125]; DIRAS3 (BioGRID) [PMID 34079125]; DLG1 (BioGRID) [PMID 34079125]; DLG5 (BioGRID) [PMID 34079125]; DNAJC5 (BioGRID) [PMID 33957083]; DNMBP (BioGRID) [PMID 34079125]; DSG2 (BioGRID) [PMID 34079125]; DST (BioGRID) [PMID 34079125]; DTNA (BioGRID) [PMID 34079125]; DVL1 (BioGRID) [PMID 34079125]; DVL2 (BioGRID) [PMID 36398662]; DYNLL1 (HPRD) [PMID 14760703]; DZIP1 (BioGRID) [PMID 34079125]; EBAG9 (BioGRID) [PMID 34079125]; ECT2 (BioGRID) [PMID 15254234]; EFNB2 (BioGRID) [PMID 34079125]; EFR3A (BioGRID) [PMID 34079125]; EFR3B (BioGRID) [PMID 34079125]; EGFR (BioGRID) [PMID 35384245]; EGLN3 (BioGRID) [PMID 26972000]; ENTR1 (BioGRID) [PMID 34079125]; EPB41L4A (BioGRID) [PMID 34079125]; EPB41L5 (BioGRID) [PMID 34079125]; EPHA1 (BioGRID) [PMID 35384245].
PKHD1 interacts with EPHA2 (BioGRID) [PMID 34079125]; EPHA3 (BioGRID) [PMID 35384245]; EPHA4 (BioGRID) [PMID 35384245]; EPHA5 (BioGRID) [PMID 35384245]; EPHA7 (BioGRID) [PMID 35384245]; ERBIN (BioGRID) [PMID 34079125]; ESR1 (BioGRID) [PMID 31527615]; ESR2 (BioGRID) [PMID 29509190]; F11R (BioGRID/HPRD) [PMID 11447115, 12953056]; FAM131B (BioGRID) [PMID 34079125]; FAM171A1 (BioGRID) [PMID 34079125]; FAM171B (BioGRID) [PMID 34079125]; FARP1 (BioGRID) [PMID 34079125]; FGFR1 (BioGRID) [PMID 18022941, 35384245]; FLOT1 (BioGRID) [PMID 34079125]; FLOT2 (BioGRID) [PMID 34079125]; FRS2 (BioGRID) [PMID 34079125]; GAB1 (BioGRID) [PMID 22883624, 34079125]; GJA1 (BioGRID) [PMID 34079125]; HDLBP (BioGRID) [PMID 36244648]; HNRNPL (BioGRID) [PMID 28611215]; HRAS (BioGRID) [PMID 30639242]; HSPA5 (BioGRID) [PMID 30021884]; HSPA6 (BioGRID) [PMID 18685789]; HSPA8 (BioGRID) [PMID 18685789].
PKHD1 interacts with HSPD1 (BioGRID) [PMID 18685789]; IMMP2L (BioGRID) [PMID 31617661]; INSC (HPRD) [PMID 16458856]; IRS4 (BioGRID) [PMID 34079125]; JAM2 (BioGRID) [PMID 12953056]; JAM3 (BioGRID) [PMID 12953056]; JCAD (BioGRID) [PMID 34079125]; JUP (BioGRID) [PMID 34079125]; KIAA1217 (BioGRID) [PMID 34079125]; KIAA1549 (BioGRID) [PMID 34079125]; KIAA1671 (BioGRID) [PMID 34079125]; KIDINS220 (BioGRID) [PMID 34079125]; KIF14 (BioGRID) [PMID 34079125]; KIF20A (BioGRID) [PMID 31586073]; KIF7 (BioGRID) [PMID 34079125]; KIRREL1 (BioGRID) [PMID 34079125]; KPNA4 (BioGRID) [PMID 18685789]; KRAS (BioGRID) [PMID 30639242, 34079125]; LAMTOR1 (BioGRID) [PMID 34079125]; LATS1 (BioGRID) [PMID 24255178, 26116754, 34079125]; LATS2 (BioGRID) [PMID 24255178]; LCK (BioGRID) [PMID 34079125]; LGR4 (BioGRID) [PMID 24639526]; LIMK2 (HPRD) [PMID 16505165]; LLGL1 (BioGRID) [PMID 14676191, 34079125].
PKHD1 interacts with LMO7 (BioGRID) [PMID 34079125]; LSR (BioGRID) [PMID 34079125]; LYN (BioGRID) [PMID 34079125]; LZTS2 (BioGRID) [PMID 29395067, 34079125]; MAGI1 (BioGRID) [PMID 34079125]; MAGI3 (BioGRID) [PMID 34079125]; MAP4K4 (BioGRID) [PMID 34079125]; MARK2 (BioGRID) [PMID 22883624, 34079125]; MARK3 (BioGRID) [PMID 34079125]; MARVELD2 (BioGRID) [PMID 34079125]; MEX3B (BioGRID) [PMID 29395067]; MKRN2 (BioGRID) [PMID 32460013]; MMGT1 (BioGRID) [PMID 26496610]; MPDZ (BioGRID) [PMID 33961781]; MTMR12 (BioGRID) [PMID 34079125]; MYC (BioGRID) [PMID 29467282]; MYL6 (BioGRID) [PMID 33961781]; MYO1B (BioGRID) [PMID 34079125]; NDFIP2 (BioGRID) [PMID 28798345]; NECTIN1 (HPRD) [PMID 12515806]; NECTIN2 (BioGRID) [PMID 34079125]; NECTIN3 (BioGRID/HPRD) [PMID 12515806]; NEDD4L (BioGRID) [PMID 28798345]; NF2 (BioGRID) [PMID 34079125]; NOTCH2 (BioGRID) [PMID 34079125].
PKHD1 interacts with NTRK2 (BioGRID) [PMID 35384245]; NTRK3 (BioGRID) [PMID 35384245]; NUMB (BioGRID) [PMID 34079125]; OCLN (BioGRID) [PMID 34079125]; PAK4 (BioGRID) [PMID 34079125]; PARD3B (BioGRID) [PMID 34079125]; PARD6A (BioGRID) [PMID 11257119, 12459187, 14676191, 22883624, 26496610]; PARD6B (BioGRID/HPRD) [PMID 12459187, 14676191, 26186194, 26496610, 28514442, 33961781 and 2 more]; PARD6G (BioGRID) [PMID 12459187, 14676191, 34079125]; PATJ (BioGRID/HPRD) [PMID 17235357, 34079125]; PDLIM7 (BioGRID) [PMID 34079125]; PFKP (BioGRID) [PMID 18685789]; PHACTR4 (BioGRID) [PMID 34079125]; PHLDB2 (BioGRID) [PMID 34079125]; PKN2 (BioGRID) [PMID 34079125]; PKP2 (BioGRID) [PMID 34079125]; PKP4 (BioGRID) [PMID 34079125]; PLCB1 (HPRD) [PMID 15782111]; PLCB3 (HPRD) [PMID 15782111]; PLCH1 (BioGRID) [PMID 34079125]; PLEKHA1 (BioGRID) [PMID 34079125]; PLEKHA4 (BioGRID) [PMID 31091453]; PLEKHA5 (BioGRID) [PMID 34079125]; PLEKHA6 (BioGRID) [PMID 34079125]; PLEKHA7 (BioGRID) [PMID 34079125].
PKHD1 interacts with PLK1 (BioGRID) [PMID 34079125]; PNMA1 (BioGRID/HPRD) [PMID 14676191]; PNMA2 (BioGRID) [PMID 14676191]; PPAN (BioGRID) [PMID 34079125]; PPFIBP1 (BioGRID) [PMID 34079125]; PPP1CA (BioGRID) [PMID 26116754, 28330616]; PPP1CB (BioGRID) [PMID 26496610]; PPP1R13B (BioGRID) [PMID 34079125]; PRKAA2 (BioGRID) [PMID 32707033]; PRKACA (BioGRID) [PMID 33957083]; PRKAG1 (BioGRID) [PMID 31900314]; PRKCG (HPRD) [PMID 14676191]; PRKCI (BioGRID/HPRD) [PMID 12459187, 14676191, 22883624, 31980649, 34079125, 35831314]; PRKCZ (BioGRID) [PMID 12459187, 31980649]; PSENEN (BioGRID) [PMID 33961781]; PSMC3 (BioGRID) [PMID 26186194, 28514442, 33961781]; PSMD14 (BioGRID) [PMID 30745168]; PSME2 (BioGRID) [PMID 18685789]; PSME3 (BioGRID) [PMID 18685789]; PTPN13 (BioGRID) [PMID 34079125]; PTPN14 (BioGRID) [PMID 34079125]; PTPRG (BioGRID) [PMID 34079125]; RAB35 (BioGRID) [PMID 34079125]; RAC1 (BioGRID) [PMID 31871319]; RAC2 (BioGRID) [PMID 31871319].
PKHD1 interacts with RAC3 (BioGRID) [PMID 31871319]; RAF1 (BioGRID) [PMID 36244648]; RAPGEF6 (BioGRID) [PMID 34079125]; RASAL2 (BioGRID) [PMID 34079125]; RASSF10 (BioGRID) [PMID 24366813]; RASSF7 (BioGRID) [PMID 26186194, 28514442, 34079125]; RASSF8 (BioGRID) [PMID 14676191, 26186194, 26496610, 28514442, 33961781, 34079125]; RASSF9 (BioGRID) [PMID 24366813]; RHOA (BioGRID) [PMID 31871319]; RHOB (BioGRID) [PMID 31871319, 34079125]; RHOC (BioGRID) [PMID 31871319]; RHOD (BioGRID) [PMID 31871319]; RHOF (BioGRID) [PMID 31871319]; RHOG (BioGRID) [PMID 31871319]; RHOH (BioGRID) [PMID 31871319]; RHOJ (BioGRID) [PMID 31871319]; RHOQ (BioGRID) [PMID 31871319]; RHOU (BioGRID) [PMID 31871319]; RHOV (BioGRID) [PMID 31871319]; RND1 (BioGRID) [PMID 31871319]; RND2 (BioGRID) [PMID 31871319]; RND3 (BioGRID) [PMID 31871319]; RNF123 (BioGRID) [PMID 29676528]; RNF43 (BioGRID) [PMID 34702444]; ROR2 (BioGRID) [PMID 34079125].
PKHD1 interacts with RPLP2 (IntAct/BioGRID) [PMID 30021884]; RPS18 (BioGRID) [PMID 18685789]; RPS3 (BioGRID) [PMID 18685789]; SCRIB (BioGRID) [PMID 34079125]; SEPTIN7 (BioGRID) [PMID 34079125]; SFN (BioGRID) [PMID 15778465, 36931259]; SH3BP4 (BioGRID) [PMID 34079125]; SHROOM3 (BioGRID) [PMID 34079125]; SIAH1 (BioGRID) [PMID 21109632]; SIPA1L1 (BioGRID) [PMID 34079125]; SIPA1L2 (BioGRID) [PMID 34079125]; SIPA1L3 (BioGRID) [PMID 34079125]; SLC12A2 (BioGRID) [PMID 34079125]; SLC38A2 (BioGRID) [PMID 34079125]; SLC39A14 (BioGRID) [PMID 34079125]; SLC3A2 (BioGRID) [PMID 34079125]; SLC6A15 (BioGRID) [PMID 34079125]; SLC7A5 (BioGRID) [PMID 34079125]; SMAD1 (BioGRID) [PMID 12650946]; SMAD2 (BioGRID) [PMID 12650946]; SMAD3 (BioGRID/HPRD) [PMID 12650946]; SMAD4 (BioGRID/HPRD) [PMID 12650946]; SMAD7 (BioGRID/HPRD) [PMID 12650946]; SMURF1 (BioGRID) [PMID 28798345]; SMURF2 (BioGRID) [PMID 28798345].
PKHD1 interacts with SNAP23 (BioGRID) [PMID 34079125]; SORBS1 (BioGRID) [PMID 34079125]; SQSTM1 (BioGRID) [PMID 30581152]; STX4 (BioGRID) [PMID 34079125]; STX7 (BioGRID) [PMID 34079125]; TANC1 (BioGRID) [PMID 34079125]; TBKBP1 (BioGRID) [PMID 34079125]; TCHP (BioGRID) [PMID 34079125]; TIAM1 (HPRD) [PMID 15723052]; TIAM2 (HPRD) [PMID 15723051]; TJP1 (BioGRID) [PMID 11257119, 34079125]; TJP2 (BioGRID) [PMID 34079125]; TMEM17 (BioGRID) [PMID 26638075]; TP53BP2 (BioGRID) [PMID 23606740, 24366813, 28400336, 34079125]; TRIM25 (BioGRID) [PMID 29117863]; TRIM67 (BioGRID) [PMID 36215168]; TRIO (BioGRID) [PMID 34079125]; TRIP13 (BioGRID) [PMID 34079125]; TTN (BioGRID) [PMID 23414517]; UACA (BioGRID) [PMID 34079125]; UNC5B (BioGRID) [PMID 34079125]; USP54 (BioGRID) [PMID 34079125]; USP6NL (BioGRID) [PMID 34079125]; UTRN (BioGRID) [PMID 34079125]; VANGL1 (BioGRID) [PMID 34079125].
PKHD1 interacts with VANGL2 (BioGRID) [PMID 34079125]; VAPA (BioGRID) [PMID 26496610]; VASP (BioGRID) [PMID 34079125]; VHL (BioGRID) [PMID 17101696]; VIRMA (BioGRID) [PMID 29507755]; WDR6 (BioGRID) [PMID 34079125]; YAF2 (HPRD) [PMID 12459187]; YAP1 (BioGRID) [PMID 24255178]; YWHAB (BioGRID/HPRD) [PMID 14676191, 15324660, 17353931, 24255178, 33961781, 35271311 and 1 more]; YWHAE (BioGRID) [PMID 17979178, 34079125, 35271311, 36931259]; YWHAG (BioGRID/HPRD) [PMID 15324660, 17353931, 33961781, 35271311, 36931259]; YWHAH (BioGRID/HPRD) [PMID 14676191, 26496610, 33961781, 35271311, 36931259]; YWHAQ (BioGRID) [PMID 33961781, 35271311, 36931259]; YWHAZ (BioGRID/HPRD) [PMID 14676191, 33961781, 35271311, 36931259]; ZDHHC5 (BioGRID) [PMID 34079125]; ZDHHC8 (BioGRID) [PMID 34079125]; ZFPL1 (BioGRID) [PMID 34079125]; ZRANB1 (BioGRID) [PMID 35944360].
PKHD1 is in a complex with PKD2 (CORUM) [PMID 17008358].